Organism: Escherichia coli K-12
Source: Gene Ontology annotations
Aspect: molecular function
Evidence codes: IEA electronic annotation; NAS non-traceable author statement

Genes annotated directly (1):
- alsA: enables, IEA

Complexes and other annotated entities (1):
- D-allose ABC transporter complex: enables, NAS PMID:9401019

GO term: ABC-type D-allose transporter activity
Enables the transfer of a solute or solutes from one side of a membrane to the other according to the reaction: ATP + H2O + D-allose(out) = ADP + phosphate + D-allose(in).
Identifier: GO:0015615
Parent terms: is a hexose transmembrane transporter activity; is a ABC-type monosaccharide transporter activity
